# GABA-gated chloride ion channel activity

Organism: Sus scrofa
Source: Gene Ontology annotations
Aspect: molecular function
Evidence codes: IBA biological aspect of ancestor; IEA electronic annotation

Enables the transmembrane transfer of a chloride ion by a channel that opens when GABA has been bound by the channel complex or one of its constituent parts.

Genes annotated directly (12):
- GABRA1 (gamma-aminobutyric acid type A receptor subunit alpha1): contributes to, IEA | enables, IEA
- GABRA3 (gamma-aminobutyric acid type A receptor subunit alpha3): enables, IEA
- GABRA5 (gamma-aminobutyric acid type A receptor subunit alpha5): enables, IEA
- GABRB1 (gamma-aminobutyric acid type A receptor subunit beta1): contributes to, IBA | enables, IEA
- GABRB3 (gamma-aminobutyric acid type A receptor subunit beta3): contributes to, IBA; IEA | enables, IEA
- GABRE (gamma-aminobutyric acid type A receptor subunit epsilon): enables, IEA
- GABRG2 (gamma-aminobutyric acid type A receptor subunit gamma2): contributes to, IEA
- GABRP (gamma-aminobutyric acid type A receptor subunit pi): contributes to, IBA | enables, IEA
- GABRQ (gamma-aminobutyric acid type A receptor subunit theta): contributes to, IBA | enables, IEA
- GABRR1 (gamma-aminobutyric acid type A receptor subunit rho1): contributes to, IBA
- GABRR2 (gamma-aminobutyric acid type A receptor subunit rho2): contributes to, IBA
- GABRR3 (gamma-aminobutyric acid type A receptor subunit rho3): contributes to, IBA

Identifier: GO:0022851
Parent terms: is a chloride channel activity; is a transmitter-gated monoatomic ion channel activity; is a ligand-gated monoatomic anion channel activity
